protein-glycine ligase activity
Homo sapiens, Gene Ontology annotations

Catalysis of the reaction: ATP + glycine + L-glutamyl-[protein] = ADP + glycyl-L-glutamyl-[protein] + H+ + phosphate.

Identifier: GO:0070735
Synonyms: protein glycylase activity
Parent terms: is a acid-amino acid ligase activity; is a catalytic activity, acting on a protein
Child terms with annotated genes: protein-glycine ligase activity, initiating (2)
Aspect: molecular function
Evidence codes: IDA direct assay; IEA electronic annotation; ISS sequence or structural similarity; TAS traceable author statement

Genes annotated directly (3):
- TTLL10 (tubulin tyrosine ligase like 10): enables, TAS
- TTLL3 (tubulin tyrosine ligase like 3): enables, IDA PMID:19524510; TAS; ISS; IEA
- TTLL8 (tubulin tyrosine ligase like 8): enables, TAS; ISS; IEA

Shown not to apply (1):
- TTLL10 : enables, IDA PMID:19524510
